CXCL6 (Homo sapiens): relations recorded in curated interaction databases

CXCL6 interacts with ARGLU1 (BioGRID) [PMID 33961781]; BRAF (BioGRID) [PMID 33961781]; C12orf75 (BioGRID) [PMID 33961781]; CCL11 (IntAct/BioGRID) [PMID 28381538]; CCL5 (IntAct/BioGRID) [PMID 28381538]; CCL7 (IntAct/BioGRID) [PMID 28381538]; CCL8 (IntAct/BioGRID) [PMID 28381538]; CNTNAP3B (BioGRID) [PMID 26186194, 28514442, 33961781]; CSNK1G3 (BioGRID) [PMID 33961781]; CXCL1 (IntAct/BioGRID) [PMID 28381538]; CXCL10 (IntAct/BioGRID) [PMID 28381538]; CXCL12 (IntAct/BioGRID) [PMID 28381538]; CXCL2 (IntAct/BioGRID) [PMID 28381538]; CXCL3 (IntAct/BioGRID) [PMID 28381538]; CXCR1 (HPRD) [PMID 10593335]; CXCR2 (HPRD) [PMID 10593335]; EMC4 (BioGRID) [PMID 33961781]; FZD6 (BioGRID) [PMID 26186194, 28514442, 33961781]; GNAZ (BioGRID) [PMID 33961781]; GNB3 (BioGRID) [PMID 33961781]; HK3 (BioGRID) [PMID 28514442]; KIAA1549 (BioGRID) [PMID 33961781]; LRCH3 (BioGRID) [PMID 33961781]; LRFN3 (BioGRID) [PMID 26186194]; LRP12 (BioGRID) [PMID 26186194, 28514442, 33961781].
CXCL6 interacts with MMP9 (BioGRID) [PMID 12950257]; MPRIP (BioGRID) [PMID 33961781]; MYH14 (BioGRID) [PMID 33961781]; MYH9 (BioGRID) [PMID 33961781]; MYO5A (BioGRID) [PMID 33961781]; MYO5B (BioGRID) [PMID 33961781]; MYO5C (BioGRID) [PMID 33961781]; PF4 (IntAct/BioGRID) [PMID 28381538]; PPBP (IntAct/BioGRID) [PMID 28381538]; PPP1R12A (BioGRID) [PMID 33961781]; RAI14 (BioGRID) [PMID 33961781]; RRP36 (BioGRID) [PMID 33961781]; SETD2 (BioGRID) [PMID 33961781]; SSX2IP (IntAct) [PMID 24397932]; ST7 (BioGRID) [PMID 26186194]; SVIL (BioGRID) [PMID 33961781]; SYK (BioGRID) [PMID 9830044]; TMOD2 (BioGRID) [PMID 33961781]; TYROBP (BioGRID) [PMID 9830044]; UACA (BioGRID) [PMID 33961781]; UTP11 (BioGRID) [PMID 33961781].